# SB-431542

Organism: Homo sapiens
Source: Probes & Drugs

Targets (24):
- ACVR1B (activin A receptor type 1B): inhibitor; biochemical pActivity 5.94
- ACVR1C (activin A receptor type 1C): inhibitor
- ALDH1A1 (aldehyde dehydrogenase 1 family member A1): biochemical pActivity 4.56
- CDC42 (cell division cycle 42): inhibitor; biochemical pActivity 6.14
- CSNK1A1 (casein kinase 1 alpha 1): biochemical pActivity 7.0
- CSNK1A1L (casein kinase 1 alpha 1 like): biochemical pActivity 5.23
- CSNK1D (casein kinase 1 delta): biochemical pActivity 6.76
- CSNK1E (casein kinase 1 epsilon): biochemical pActivity 6.7
- CYP1A2 (cytochrome P450 family 1 subfamily A member 2): biochemical pActivity 4.8
- CYP2C19 (cytochrome P450 family 2 subfamily C member 19): biochemical pActivity 5.6
- CYP2D6 (cytochrome P450 family 2 subfamily D member 6 (gene/pseudogene)): biochemical pActivity 4.9
- CYP3A4 (cytochrome P450 family 3 subfamily A member 4): biochemical pActivity 5.0
- HPGD (15-hydroxyprostaglandin dehydrogenase): biochemical pActivity 4.45
- HSD17B10 (hydroxysteroid 17-beta dehydrogenase 10): biochemical pActivity 4.5
- IMPA1 (inositol monophosphatase 1): biochemical pActivity 5.6
- KDM4E (lysine demethylase 4E): biochemical pActivity 4.7
- LEF: biochemical pActivity 4.8
- MAPK1 (mitogen-activated protein kinase 1): biochemical pActivity 4.4
- MAPT (microtubule associated protein tau): biochemical pActivity 4.72
- PRKD3 (protein kinase D3): biochemical pActivity 5.4
- RIPK2 (receptor interacting serine/threonine kinase 2): biochemical pActivity 5.47
- RPS6KA1 (ribosomal protein S6 kinase A1): biochemical pActivity 5.89
- TGFBR1 (transforming growth factor beta receptor 1): inhibitor; biochemical pActivity 7.03; cellular pActivity 6.53
- TGFBR2 (transforming growth factor beta receptor 2): cellular pActivity 7.18
